Organism: Homo sapiens
Source: KEA3, GTEx.coexp library
Content: genes co-expressed with the kinase across GTEx samples

Co-expressed genes (300):
ABCA9-AS1, ABI3BP, ABL2, ACKR4, ADAM9, ADAMTS12, ADAMTS2, ADAMTS5, ADAMTS6, ADAMTSL1, ADGRA2, ADM, AIDA, AMOTL2, ANGPT1, ANXA5, APBB2, ARHGAP24, ARHGAP29, ARHGAP31, ARHGEF10, ARL13B, ARSJ, ASAP1, AXL,
BICC1, BTN2A3P, C1QA, CALHM2, CALU, CASP4LP, CAV1, CAV2, CAVIN1, CCBE1, CCDC102B, CCDC50, CCDC80, CCM2L, CCN4, CD109, CD163L1, CD81, CD99, CDC42EP3, CDH11, CHML, CHST14, CITED2, CLEC3B,
CLMP, CMTM3, COL12A1, COL1A2, COL5A1, COL5A2, COL6A3, COLGALT1, CRIM1, CSF1, CSNK1G3, CTHRC1, CTSC, CXCL12, CXCL6, CYP7B1, CYTH3, DAB2, DIRC1, DLC1, DNAJC13, DSE, DSEL, EFEMP2, EHD2,
ELK3, EPB41L2, EPG5, EPS8, ETS1, EVA1B, EVC, EXOC3L1, EXT2, FAP, FAT1, FAT4, FBLN1, FBLN2, FBN1, FGD5, FGF2, FGF7, FHOD1, FKBP9, FLI1, FN1, FRMD6, FSTL1, FZD2,
GAS6-DT, GDF5, GDPD5, GNB4, GOPC, GPR176, GPX8, GXYLT1, HCG11, HDAC7, HEG1, HTR7P1, HYAL2, HYCC1, IFFO1, IFIT5, IGF2BP2, IL1RAPL2, IL6ST, ITGA1, ITGB1, ITGBL1, ITPRIPL2, JDP2, KIRREL1,
KITLG, KLF7, KLHL9, LAMA4, LAMB1, LAMC1, LAMC1-AS1, LATS2, LEPROT, LHFPL6, LILRB5, LIMA1, LINC00452, LINC00519, LINC00607, LINC00619, LINC00922, LINC00968, LINC01031, LINC01111, LINC01117, LINC01426, LINC01470, LINC01537, LINC01787,
LINC01914, LINC01960, LINC02104, LINC02138, LINC02260, LINC02461, LINC02516, LIPA, LOX, LRP1, LUZP1, MAML2, MIR199A2, MME, MMP14, MRC2, MS4A7, MTHFD2P1, MXRA8, MYO1B, NABP1, NAV3, NDST1, NID1, NID2,
NOS3, NOTCH2, NOX5, NRP1, NTN4, NUFIP2, ODF2L, OLFML1, OLFML3, OR1Q1, OR5AK2, OR7E12P, OSMR, OVCH1, P3H1, PALM2AKAP2, PAPPA, PARD3B, PCDH12, PCDH18, PCDHGA11, PCDHGA12, PCDHGA7, PCDHGB4, PCOLCE,
PDCD1LG2, PDGFRA, PDGFRB, PEAR1, PLAG1, PLEKHG2, PLOD3, PLSCR4, PLXNA1, PLXND1, POGLUT2, PRICKLE1, PRKD1, PRKD3, PRR16, PRRX1, PTCHD4, PTGFR, PTPN12, PTPRM, PXDN, RAI14, RAP1B, RASAL2, RBMS1,
RBMS2, RBMS3, RC3H2, RCN1, RCN3, RECK, REV3L, RGL1, RHOC, RIPOR1, ROBO4, SAR1A, SBF2, SCN11A, SEMA3C, SEPTIN11, SH2B3, SH3D19, SHOX2, SLFN11, SLFN12, SLFN5, SLIT2, SLIT3, SMURF2,
SNAI2, SOCS5, SPIN2A, SRGAP1, SSH1, STAB1, STAB2, STING1, STX2, SVEP1, SWAP70, SYDE1, TAOK1, TBC1D2B, TCF12, TGFBR2, THBS1, THSD1, TIMP2, TLX1, TLX1NB, TMEM119, TMEM44, TMSB10, TMTC1,
TMX3, TNS3, TPM4, TRAM1, TRAM2, TRAPPC3L, TRIB2, TRIM22, TSPAN4, TSSC2, TTC28, TWIST1, TWIST2, ULBP1, UTRN, VASN, VCAM1, VEGFC, VGLL3, WASHC4, WWC2, ZNF354C, ZNF501, ZNF578, ZNF621

Kinase: PEAK1 (pseudopodium enriched atypical kinase 1)
